Organism: Homo sapiens
Source: Harmonizome dataset NURSA Protein Complexes
Set type: protein complex
Association: protein-protein complex associations by identification of protein in complex recovered using IP-MS
Measurement: protein complex by immuno-precipitation followed by mass spectrometry

Genes (106):
HNRNPK, APC2, RPL7, NPM1, RBM25, TBC1D10C, ABRAXAS1, EEF1A1, FLNA, DDB1, RUVBL2, NFYA, ACTBL2, RBBP4, PTBP1, AFAP1, CAPZB, TUBB, TUBB4B, RPL31, MYL12B, TMPO, SPTBN1, LMO7, DLST,
CLCF1, LUZP1, DDX21, IL18BP, EIF4A1, EXOSC3, LRRFIP2, FHL3, CUL5, PRKDC, MAD1L1, GTF3C4, HSPB1, HSPA1L, SPTAN1, DDX39A, SHROOM3, ACTN4, RPL8, POLDIP3, TCOF1, RFC5, NUMA1, CYP2W1, RFC2,
TOP2B, GTF3C1, MYL6, RPLP0, H2AZ2, H4C1, GTF2I, LIMA1, HSP90AB1, TMOD3, XRCC5, PDHX, CAND1, MTA3, FEN1, VIM, MKI67, MOS, TUBA1C, DDX5, CCAR2, RPS4X, DCD, MATR3, RPL11,
XRCC6, PRPF19, NDRG1, DBT, RPLP2, HSPA1A, PCBP2, ERH, RPS14, HSPA5, IQGAP1, CDHR5, RPS3A, NUCLEOLIN, ACTB, MYH9, DSP, TOP2A, ALPI, DLAT, TARDBP, GTF3C5, HNRNPU, DHX9, RPS2,
HSPA8, LMNA, PCBP1, HNRNPM, EXOSC10, PPP1R12A

Gene set: BL3061 (UBR4)
